Organism: Homo sapiens
Source: DGIdb

Targets (9):
- C5 (complement C5): inhibitor; ChEMBL
- CHRNA1 (cholinergic receptor nicotinic alpha 1 subunit): PharmGKB
- CHRNA3 (cholinergic receptor nicotinic alpha 3 subunit): PharmGKB
- CHRNA4 (cholinergic receptor nicotinic alpha 4 subunit): PharmGKB
- CHRNA5 (cholinergic receptor nicotinic alpha 5 subunit): PharmGKB
- CHRNA6 (cholinergic receptor nicotinic alpha 6 subunit): PharmGKB
- CHRNA7 (cholinergic receptor nicotinic alpha 7 subunit): PharmGKB
- CHRNB1 (cholinergic receptor nicotinic beta 1 subunit): PharmGKB
- CHRNE (cholinergic receptor nicotinic epsilon subunit): PharmGKB

Compound: RAVULIZUMAB
